Organism: Homo sapiens
Source: Probes & Drugs

Targets (6):
- ALDH1A1 (aldehyde dehydrogenase 1 family member A1): biochemical pActivity 4.45
- KMT2A (lysine methyltransferase 2A): biochemical pActivity 4.75
- LMNA (lamin A/C): biochemical pActivity 4.9
- MAPT (microtubule associated protein tau): biochemical pActivity 4.5
- MEN1 (menin 1): biochemical pActivity 4.75
- RORC (RAR related orphan receptor C): biochemical pActivity 4.9

Compound: WAY-624683
